PGAP2
Homo sapiens, miEAA, NPInter mature

microRNAs (11):
- hsa-miR-140-3p
- hsa-miR-145-3p
- hsa-miR-18b-5p
- hsa-miR-196b-3p
- hsa-miR-199a-5p
- hsa-miR-199b-5p
- hsa-miR-3129-5p
- hsa-miR-4458
- hsa-miR-4500
- hsa-miR-5195-3p
- hsa-miR-665
